Set: PMC6547541-13059 2019 1713 MOESM2 ESM.xlsx-Eig DN-Unnamed 54
Species: Homo sapiens
Database: Enrichr library Rummagene signatures
Study: PMC6547541
Set type: gene sets mined from supplementary tables of open-access papers
Resource: https://rummagene.com/

Labelled down (50):
- LSR (lipolysis stimulated lipoprotein receptor)
- NET1 (neuroepithelial cell transforming 1)
- NFATC1 (nuclear factor of activated T cells 1)
- NR5A2 (nuclear receptor subfamily 5 group A member 2)
- ODAM (odontogenic, ameloblast associated)
- ONECUT1 (one cut homeobox 1)
- ORAI1 (ORAI calcium release-activated calcium modulator 1)
- OSMR (oncostatin M receptor)
- OTX1 (orthodenticle homeobox 1)
- PBLD (phenazine biosynthesis like protein domain containing)
- PLA2G1B (phospholipase A2 group IB)
- PPARD (peroxisome proliferator activated receptor delta)
- PSMB10 (proteasome 20S subunit beta 10)
- RAF1 (Raf-1 proto-oncogene, serine/threonine kinase)
- RASGRP3 (RAS guanyl releasing protein 3)
- RHOD (ras homolog family member D)
- RPS6KB2 (ribosomal protein S6 kinase B2)
- SAMHD1 (SAM and HD domain containing deoxynucleoside triphosphate triphosphohydrolase 1)
- SAV1 (salvador family WW domain containing protein 1)
- SECTM1 (secreted and transmembrane 1)
- SGK1 (serum/glucocorticoid regulated kinase 1)
- SH2D4A (SH2 domain containing 4A)
- SIPA1 (signal-induced proliferation-associated 1)
- SLC9A1 (solute carrier family 9 member A1)
- SMAD1 (SMAD family member 1)
- SMAD6 (SMAD family member 6)
- SMAGP (small cell adhesion glycoprotein)
- SP100 (SP100 nuclear body protein)
- TANC1 (tetratricopeptide repeat, ankyrin repeat and coiled-coil containing 1)
- TARBP2 (TARBP2 subunit of RISC loading complex)
- TCF3 (transcription factor 3)
- TCIRG1 (T cell immune regulator 1, ATPase H+ transporting V0 subunit a3)
- TGIF2 (TGFB induced factor homeobox 2)
- TLR3 (toll like receptor 3)
- TM4SF1 (transmembrane 4 L six family member 1)
- TMEM97 (transmembrane protein 97)
- TNFRSF10A (TNF receptor superfamily member 10a)
- TNFRSF10B (TNF receptor superfamily member 10b)
- TNFRSF10C (TNF receptor superfamily member 10c)
- TNFRSF10D (TNF receptor superfamily member 10d)
- TPD52L1 (TPD52 like 1)
- TRIM31 (tripartite motif containing 31)
- TRPM4 (transient receptor potential cation channel subfamily M member 4)
- TSKU (tsukushi, small leucine rich proteoglycan)
- UGT1A6 (UDP glucuronosyltransferase family 1 member A6)
- VTN (vitronectin)
- WWC1 (WW and C2 domain containing 1)
- YAP1 (Yes1 associated transcriptional regulator)
- ZBTB7B (zinc finger and BTB domain containing 7B)
- ZMIZ2 (zinc finger MIZ-type containing 2)
